Relations of Homo sapiens SLC33A1 in curated interaction databases, through Pathway Commons

SLC33A1 interacts with APLNR (IntAct/BioGRID) [PMID 28514442, 33961781]; AQP3 (BioGRID) [PMID 33961781]; ARF6 (BioGRID) [PMID 34079125]; ARHGEF7 (IntAct/BioGRID) [PMID 26496610]; ATP2A1 (BioGRID) [PMID 34079125]; ATP2A2 (IntAct/BioGRID) [PMID 26496610]; ATP5F1A (IntAct/BioGRID) [PMID 26496610]; ATP5F1E (BioGRID) [PMID 26496610]; ATP5F1EP2 (IntAct) [PMID 26496610]; ATP5PO (IntAct/BioGRID) [PMID 26496610]; B3GAT1 (BioGRID) [PMID 34079125]; BCAP31 (BioGRID) [PMID 34079125]; BSCL2 (BioGRID) [PMID 33961781]; CA9 (BioGRID) [PMID 28692057]; CANX (IntAct/BioGRID) [PMID 26496610]; CDC42 (BioGRID) [PMID 31871319]; CEPT1 (IntAct/BioGRID) [PMID 26496610]; CFTR (IntAct) [PMID 35156780, 36012204]; CKAP2 (IntAct/BioGRID) [PMID 26496610]; CKAP4 (IntAct/BioGRID) [PMID 26496610, 34079125]; CLCN7 (IntAct/BioGRID) [PMID 26496610]; CLIC1 (IntAct/BioGRID) [PMID 26496610]; CLPP (BioGRID) [PMID 32628020]; CXADR (BioGRID) [PMID 34079125]; CYP2C9 (BioGRID) [PMID 34079125].
SLC33A1 interacts with DERL1 (BioGRID) [PMID 34079125]; DHFR2 (BioGRID) [PMID 34079125]; DNAJC1 (BioGRID) [PMID 33957083]; DNAJC25 (BioGRID) [PMID 33957083]; DOCK6 (IntAct/BioGRID) [PMID 26496610]; EBAG9 (BioGRID) [PMID 34079125]; ECPAS (IntAct/BioGRID) [PMID 26496610]; EEF1D (IntAct/BioGRID) [PMID 26496610]; EEF1G (IntAct/BioGRID) [PMID 26496610]; ELMO3 (IntAct/BioGRID) [PMID 26496610]; ELOB (IntAct/BioGRID) [PMID 26496610]; ELOVL5 (BioGRID) [PMID 34079125]; EMD (BioGRID) [PMID 34079125]; ENTPD7 (BioGRID) [PMID 33961781]; ERGIC1 (BioGRID) [PMID 34079125]; ERGIC2 (BioGRID) [PMID 34079125]; EVC2 (IntAct/BioGRID) [PMID 26638075]; FAM20C (BioGRID) [PMID 32149426]; FFAR1 (BioGRID) [PMID 33961781]; FKBP8 (BioGRID) [PMID 32877691]; GIT1 (IntAct/BioGRID) [PMID 26496610]; GJD3 (BioGRID) [PMID 34079125]; GPBAR1 (BioGRID) [PMID 33961781]; GPR17 (BioGRID) [PMID 33961781]; GPR182 (BioGRID) [PMID 33961781].
SLC33A1 interacts with GPR35 (BioGRID) [PMID 33961781]; GPR45 (BioGRID) [PMID 33961781]; HAX1 (IntAct/BioGRID) [PMID 26496610]; HNF4A (BIND) [PMID 14988562]; HRAS (IntAct) [PMID 30194290]; HSD17B11 (BioGRID) [PMID 34079125]; HSD3B7 (BioGRID) [PMID 34079125]; HSP90AB1 (IntAct/BioGRID) [PMID 26496610]; HSP90B1 (IntAct/BioGRID) [PMID 26496610]; ILVBL (BioGRID) [PMID 33961781]; IMMT (IntAct/BioGRID) [PMID 26496610]; JUN (IntAct) [PMID 25609649]; KRAS (IntAct/BioGRID) [PMID 30194290]; LAMP1 (BioGRID) [PMID 34079125]; LAMP2 (BioGRID) [PMID 34079125]; LAMP3 (BioGRID) [PMID 34079125]; LMBR1L (BioGRID) [PMID 31073040]; LMNA (BioGRID) [PMID 34079125]; LMNB1 (BioGRID) [PMID 34079125]; LNPK (BioGRID) [PMID 34079125]; LRRC59 (BioGRID) [PMID 34079125]; MACO1 (IntAct/BioGRID) [PMID 26496610]; MARCKS (BioGRID) [PMID 34079125]; MAT2A (IntAct/BioGRID) [PMID 26496610]; MCAT (BioGRID) [PMID 26496610].
SLC33A1 interacts with METTL8 (IntAct/BioGRID) [PMID 26496610]; MKI67 (IntAct/BioGRID) [PMID 26496610]; MSL1 (IntAct/BioGRID) [PMID 26496610]; MST1R (IntAct/BioGRID) [PMID 26496610]; MT-ATP6 (IntAct) [PMID 26496610]; MT-ATP8 (IntAct) [PMID 26496610]; MYO1E (IntAct/BioGRID) [PMID 26496610]; NAAA (BioGRID) [PMID 33961781]; NCLN (IntAct/BioGRID) [PMID 26496610]; NF2 (IntAct/BioGRID) [PMID 26496610]; NRAS (IntAct/BioGRID) [PMID 30194290]; NUDT18 (IntAct/BioGRID) [PMID 26496610]; NUP155 (BioGRID) [PMID 34079125]; OPRL1 (BioGRID) [PMID 33961781]; OTULINL (BioGRID) [PMID 31056421]; PANX1 (BioGRID) [PMID 34079125]; PATJ (IntAct/BioGRID) [PMID 26496610]; PDF (IntAct/BioGRID) [PMID 26496610]; PFN1 (IntAct/BioGRID) [PMID 26496610]; PHGDH (IntAct/BioGRID) [PMID 26496610]; PLD3 (BioGRID) [PMID 35007762]; PLEKHA4 (BioGRID) [PMID 31091453]; PRKN (BioGRID) [PMID 35256949, 35509820]; PTPN1 (BioGRID) [PMID 32877691]; RAB11A (BioGRID) [PMID 34079125].
SLC33A1 interacts with RAB14 (IntAct/BioGRID) [PMID 26496610]; RAB2A (BioGRID) [PMID 34079125]; RAB3B (BioGRID) [PMID 34079125]; RAB4A (BioGRID) [PMID 34079125]; RAB5C (BioGRID) [PMID 34079125]; RAB7A (BioGRID) [PMID 34432599]; RAB9A (BioGRID) [PMID 34079125]; RAC1 (BioGRID) [PMID 31871319]; RAC2 (BioGRID) [PMID 31871319]; RAD50 (IntAct/BioGRID) [PMID 26496610]; RAD51 (IntAct/BioGRID) [PMID 26496610]; RBM42 (IntAct/BioGRID) [PMID 28514442]; REEP5 (BioGRID) [PMID 34079125]; RHBDD1 (BioGRID) [PMID 31177093]; RHOA (BioGRID) [PMID 31871319]; RHOC (BioGRID) [PMID 31871319]; RHOF (BioGRID) [PMID 31871319]; RHOG (BioGRID) [PMID 31871319]; RHOT2 (BioGRID) [PMID 32877691]; RPN1 (BioGRID) [PMID 34079125]; RPN2 (BioGRID) [PMID 34079125]; SEC61B (BioGRID) [PMID 34079125]; SEC62 (BioGRID) [PMID 34079125]; SEMA3B (IntAct/BioGRID) [PMID 26496610]; SLC22A4 (BioGRID) [PMID 33961781].
SLC33A1 interacts with SLC27A2 (IntAct/BioGRID) [PMID 26496610]; SLC2A1 (BioGRID) [PMID 33961781]; SLC7A1 (IntAct/BioGRID) [PMID 26496610]; SNUPN (IntAct/BioGRID) [PMID 26496610]; SSR1 (BioGRID) [PMID 34079125]; ST7 (BioGRID) [PMID 29395067]; STIM1 (BioGRID) [PMID 34079125]; STX4 (BioGRID) [PMID 34079125]; STX7 (BioGRID) [PMID 34079125]; SYVN1 (BioGRID) [PMID 31056421]; TAGLN2 (IntAct/BioGRID) [PMID 26496610]; TAP1 (IntAct/BioGRID) [PMID 26496610]; TCTN2 (IntAct/BioGRID) [PMID 26638075]; TCTN3 (IntAct/BioGRID) [PMID 26638075]; TGOLN2 (BioGRID) [PMID 35696571]; TMEM17 (IntAct/BioGRID) [PMID 26638075]; TMEM184A (BioGRID) [PMID 33961781]; TMEM216 (IntAct/BioGRID) [PMID 26638075]; TMPO (BioGRID) [PMID 34079125]; TMT1A (BioGRID) [PMID 34079125]; TPM4 (IntAct/BioGRID) [PMID 26496610]; TRAPPC1 (BioGRID) [PMID 35271311]; TRIM67 (BioGRID) [PMID 36215168]; TRIR (IntAct/BioGRID) [PMID 26496610]; UBE2O (BioGRID) [PMID 35271311].
SLC33A1 interacts with USP24 (IntAct/BioGRID) [PMID 26496610]; VIPR1 (BioGRID) [PMID 33961781]; ZFPL1 (BioGRID) [PMID 34079125]; ZNF598 (IntAct/BioGRID) [PMID 26496610]; ZW10 (IntAct/BioGRID) [PMID 26496610].